Organism: Homo sapiens
Source: Harmonizome dataset Reactome Pathways 2024
Set type: pathway
Association: protein-pathway associations from curated pathways
Measurement: association by literature curation

Genes (11):
BACH1, CUL1, FBXL17, MAFK, RBX1, RPS27A, SKP1, SKP2, UBA52, UBB, UBC

Set: Regulation of BACH1 activity
Link: https://reactome.org/PathwayBrowser/#/R-HSA-9708530
